S-nitrosoglutathione binding
Mus musculus, Gene Ontology annotations

Binding to S-nitrosoglutathione, a nitrosothiol considered to be a natural nitric oxide (NO) donor involved in S-nitrosylation, and in the storage and transport of nitric oxide in biological systems.

Identifier: GO:0035730
Synonyms: GSNO binding
Parent terms: is a anion binding; is a sulfur compound binding
Aspect: molecular function
Evidence codes: ISO sequence orthology

Genes annotated directly (3):
- Gstp1 (glutathione S-transferase, pi 1): enables, ISO
- Gstp3 (glutathione S-transferase pi 3): enables, ISO
- Gstp2 (glutathione S-transferase, pi 2): enables, ISO
